Organism: Homo sapiens
Source: Enrichr library Rare Diseases AutoRIF Gene Lists
Set type: genes associated with a disease
Resource: https://amp.pharm.mssm.edu/geneshot/

Genes (198):
MFN2, RP1, ZEB1, APC, COL2A1, DHH, FAP, CAPN5, LMX1B, TRIO, PRSS12, TSC1, CNTF, ARG1, SMAD1, OPN4, HFE, ACVRL1, RPGR, CARD10, PITX1, WDR36, RHO, ADAMTS2, TGFBR3,
GARS1, CIC, NUCLEOLIN, EGR2, LUM, C4B, TTR, PMP22, NEFL, FUS, ADAMTS10, MT-CO1, FOXE3, GNAQ, FAU, ERG, CYP19A1, NR2E3, CDKN2B, TEK, OPA3, FOXQ1, WT1, GALT, GJA8,
MME, SOD1, NDUFS4, CRYAA, VSX1, CHRDL1, ARHGEF10, BOLL, CYP1B1, COMT, WFS1, UGT8, TARDBP, NTF4, OPTN, ANG, TBK1, DMD, HSPB1, TNF, MERTK, COL4A3, HSPB8, LDB1, SBF2,
SH3TC2, MAD2L1BP, ABO, ARC, ELOVL6, NPL, MMP2, ABCA4, ATOH7, EPHX1, LMNA, DDT, SIX1, BMP4, KIT, SETX, SH3PXD2B, PRKN, LITAF, AGA, CDC7, TG, PIK3CA, CRYBB2, TGFB1,
RB1, APTX, OVOL2, SRBD1, NMNAT1, SOX10, TDP1, TUBB3, CTNND1, PRX, NDRG1, TGFB2, TES, HSPA6, EPO, MMP19, C2, PRSS56, BEST1, ATXN7, CYP17A1, OPA1, SRF, CEP290, POU4F1,
TSC2, PITX3, ENPEP, NEFH, C3, LOXL1, DCN, C4A, PAX6, FBXW10B, NEUROG2, DNM2, KIF1B, FBN1, PIK3R1, OCRL, PALM, RPE, FOXF2, SLC4A11, MBP, HBB, HMGB1, MTHFR, MOK,
EGF, UBC, RINL, GDAP1, SIX6, ITCH, APOE, NDST3, FEM1C, C5, PGD, IL18, BDNF, NPHS1, CYP1A1, LTBP2, RPE65, ELOVL5, MYOC, CHAD, KERA, FOXC1, HSD17B2, PAX2, PBK,
CFP, POLE, COL8A2, CHIA, PTPN11, CTNS, TP53, PITX2, RS1, VHL, NPS, TGFBI, PRDM5, MYC, MTOR, ABR, MTMR2, MPZ, TANK, ECD, REN, MAK, IMPG1

Gene set: Glaucoma hereditary
